Organism: Homo sapiens
Source: Enrichr library Rare Diseases GeneRIF Gene Lists
Set type: genes associated with a disease
Resource: https://www.ncbi.nlm.nih.gov/gene/about-generif

Genes (61):
- ACTA2 (actin alpha 2, smooth muscle)
- APEX1 (apurinic/apyrimidinic endodeoxyribonuclease 1)
- BCL2 (BCL2 apoptosis regulator)
- BRAF (B-Raf proto-oncogene, serine/threonine kinase)
- CCL2 (C-C motif chemokine ligand 2)
- CCND1 (cyclin D1)
- CDH1 (cadherin 1)
- CDKN1A (cyclin dependent kinase inhibitor 1A)
- CDKN2A (cyclin dependent kinase inhibitor 2A)
- CLDN1 (claudin 1)
- CTNNB1 (catenin beta 1)
- CTNNBIP1 (catenin beta interacting protein 1)
- CXCL12 (C-X-C motif chemokine ligand 12)
- CXCR4 (C-X-C motif chemokine receptor 4)
- DDAH2 (DDAH family member 2, ADMA-independent)
- DDX60 (DExD/H-box helicase 60)
- DUSP1 (dual specificity phosphatase 1)
- EGFR (epidermal growth factor receptor)
- ENG (endoglin)
- ERCC1 (ERCC excision repair 1, endonuclease non-catalytic subunit)
- EWSR1 (EWS RNA binding protein 1)
- FGFR3 (fibroblast growth factor receptor 3)
- FLT1 (fms related receptor tyrosine kinase 1)
- GSK3B (glycogen synthase kinase 3 beta)
- HAT1 (histone acetyltransferase 1)
- HDAC1 (histone deacetylase 1)
- HDAC2 (histone deacetylase 2)
- HLA-E (major histocompatibility complex, class I, E)
- HLA-G (major histocompatibility complex, class I, G)
- IDO1 (indoleamine 2,3-dioxygenase 1)
- IL10 (interleukin 10)
- ITGA3 (integrin subunit alpha 3)
- ITGB1 (integrin subunit beta 1)
- ITGB4 (integrin subunit beta 4)
- JUN (Jun proto-oncogene, AP-1 transcription factor subunit)
- KDR (kinase insert domain receptor)
- LAMC2 (laminin subunit gamma 2)
- MDM2 (MDM2 proto-oncogene)
- MLH1 (mutL homolog 1)
- MMP26 (matrix metallopeptidase 26)
- MMP7 (matrix metallopeptidase 7)
- MMP9 (matrix metallopeptidase 9)
- MSH2 (mutS homolog 2)
- MSN (moesin)
- MYCL (MYCL proto-oncogene, bHLH transcription factor)
- NME1 (NME/NM23 nucleoside diphosphate kinase 1)
- PAK1 (p21 (RAC1) activated kinase 1)
- PDGFRA (platelet derived growth factor receptor alpha)
- PDPN (podoplanin)
- PPP1R1B (protein phosphatase 1 regulatory inhibitor subunit 1B)
- RAB2A (RAB2A, member RAS oncogene family)
- S100A7 (S100 calcium binding protein A7)
- SDC1 (syndecan 1)
- SERPINB5 (serpin family B member 5)
- SS18 (SS18 subunit of BAF chromatin remodeling complex)
- SSX1 (SSX family member 1)
- SUMO1 (small ubiquitin like modifier 1)
- TP53 (tumor protein p53)
- TP63 (tumor protein p63)
- VEGFA (vascular endothelial growth factor A)
- WNT5A (Wnt family member 5A)

Gene list: Lip and oral cavity cancer
